# autosomal dominant nonsyndromic deafness 10

Organism: Mus musculus
Source: Alliance of Genome Resources disease annotations
Evidence codes: IEA electronic annotation

An autosomal dominant nonsyndromic deafness that is characterized by postlingual onset in the third or forth decade of life with a flat or gently downsloping audioprofiles and has material basis in mutation in the EYA4 gene on chromosome 6q23.

Associated genes (1):
- Eya4 (EYA transcriptional coactivator and phosphatase 4): implicated via orthology, IEA based on EYA4 (Hsa)

Identifier: DOID:0110542
Synonyms: autosomal dominant deafness 10; AUTOSOMAL DOMINANT NONSYNDROMIC HEARING LOSS 10; DFNA10
Parent terms: is a autosomal dominant nonsyndromic deafness
